spermidine synthase activity
Drosophila melanogaster, Gene Ontology annotations

Catalysis of the reaction: S-adenosylmethioninamine + putrescine = 5'-methylthioadenosine + spermidine.

Identifier: GO:0004766
Parent terms: is a transferase activity, transferring alkyl or aryl (other than methyl) groups
Aspect: molecular function
Evidence codes: IBA biological aspect of ancestor; IEA electronic annotation; ISS sequence or structural similarity

Genes annotated directly (1):
- SpdS (Spermidine Synthase): enables, IEA; ISS; IBA
